GO term: rRNA (cytosine) methyltransferase activity
Species: Escherichia coli K-12
Database: Gene Ontology annotations
Description: Catalysis of the reaction: S-adenosyl-L-methionine + rRNA = S-adenosyl-L-homocysteine + rRNA containing methylcytosine.
Identifier: GO:0016434
Parent terms: is a rRNA methyltransferase activity
Child terms with annotated genes: rRNA (cytosine-C5-)-methyltransferase activity (3); rRNA (cytosine-2'-O-ribose)-methyltransferase activity (2); rRNA (cytosine-N4-)-methyltransferase activity (1)
Aspect: molecular function
Evidence codes: IDA direct assay; IEA electronic annotation

Genes annotated directly (3):
- rsmF (16S rRNA m(5)C1407 methyltransferase): enables, IEA
- rlmI (23S rRNA m(5)C1962 methyltransferase): enables, IDA PMID:18786544; IEA
- rsmB (16S rRNA m(5)C967 methyltransferase): enables, IEA

Further genes annotated to more specific terms (3):
rlmM, rsmH, rsmI
